Ppm1k
Mus musculus, miEAA, miRTarBase mature

microRNAs (43):
- mmu-miR-10a-5p
- mmu-miR-10b-5p
- mmu-miR-1192
- mmu-miR-1195
- mmu-miR-1199-5p
- mmu-miR-204-5p
- mmu-miR-211-5p
- mmu-miR-24-3p
- mmu-miR-297b-3p
- mmu-miR-298-5p
- mmu-miR-3072-3p
- mmu-miR-3089-5p
- mmu-miR-3097-3p
- mmu-miR-3098-5p
- mmu-miR-325-3p
- mmu-miR-329-3p
- mmu-miR-335-3p
- mmu-miR-339-5p
- mmu-miR-340-5p
- mmu-miR-3473d
- mmu-miR-362-3p
- mmu-miR-431-5p
- mmu-miR-466a-3p
- mmu-miR-466d-3p
- mmu-miR-466e-3p
- mmu-miR-466f-3p
- mmu-miR-466n-3p
- mmu-miR-467f
- mmu-miR-467g
- mmu-miR-495-3p
- mmu-miR-5135
- mmu-miR-544-5p
- mmu-miR-669e-5p
- mmu-miR-669f-3p
- mmu-miR-669m-3p
- mmu-miR-674-5p
- mmu-miR-684
- mmu-miR-694
- mmu-miR-706
- mmu-miR-709
- mmu-miR-717
- mmu-miR-743a-3p
- mmu-miR-743b-3p
